RAB3IL1
Homo sapiens, Enrichr library BioPlex 2017

Set type: proteins that physically interact with the named protein or belong to its complex
Resource: http://bioplex.hms.harvard.edu/

Genes (12):
- AMOT (angiomotin)
- OPTN (optineurin)
- TMEM102 (transmembrane protein 102)
- PPFIA3 (PPFI scaffold protein A3)
- SUGP2 (SURP and G-patch domain containing 2)
- CCDC102A (coiled-coil domain containing 102A)
- ATG4C (autophagy related 4C cysteine peptidase)
- CYRIB (CYFIP related Rac1 interactor B)
- GDF5 (growth differentiation factor 5)
- RAB8A (RAB8A, member RAS oncogene family)
- PPIL4 (peptidylprolyl isomerase like 4)
- RAB3IP (RAB3A interacting protein)
